# histone modification (GO:0016570)

Organism: Caenorhabditis elegans
Source: WormEnrichr library GO Biological Process AutoRIF Predicted zscore
Set type: genes predicted for the term from their co-expression with genes already linked to it

Genes (200):
spr-5, F26A1.1, F44E2.7, smgl-2, ints-7, hsr-9, dcap-2, nrd-1, F10E9.3, vrk-1, npp-21, hrpk-2, dom-3, W05H9.2, sin-3, hira-1, ced-4, xpo-1, vps-39, capg-2, swsn-2.2, otub-4, mcm-3, plk-1, fcd-2,
let-418, orc-4, sur-2, swsn-6, act-2, htz-1, cdk-4, C50B6.3, apr-1, ced-9, cyb-1, lin-35, tba-1, atm-1, smc-4, hst-6, cdk-1, set-5, zen-4, ari-1.2, ssup-72, attf-2, mcm-4, apc-1, phf-10,
C41D11.3, athp-2, ztf-8, C08F8.3, pcn-1, sna-2, ztf-18, eri-1, pig-1, tbp-1, capg-1, dpl-1, lin-53, use-1, ccep-97, ubr-5, rfc-3, meg-2, fsn-1, cdc-5L, hrpf-2, ska-1, pole-1, emb-5, lin-54,
snpc-4, ergo-1, adr-2, ani-1, mcm-7, gldr-2, rnh-2, wdr-5.1, rnr-1, rgr-1, set-25, pqe-1, mes-4, rif-1.1, drsh-1, fbxa-206, brf-1, smc-5, unc-59, mcd-1, ndc-80, unc-40, bltp-2, set-24, T07F8.4,
kle-2, efl-1, gon-4, rpb-3, pola-1, tim-1, pcmd-1, hcp-6, dpff-1, cic-1, citk-2, wapl-1, brc-1, rtfo-1, swsn-4, D2030.8, mbtr-1, panl-3, asd-1, rbr-2, dnj-23, jhdm-1, pap-1, bub-3, rad-54.L2,
aspm-1, C47E8.4, mis-12, trr-1, ceh-83, mrg-1, phf-15, set-21, mys-1, F12F6.1, lin-65, smc-3, C49F5.6, scc-1, patr-1, srgp-1, tam-1, him-1, chdp-1, gei-6, cfp-1, swsn-9, rig-4, sut-6, jmjd-2,
cyk-4, Y119C1A.1, sdc-1, F09G2.8, sgo-1, dscc-1, cdl-1, lsd-1, R05D3.8, ctf-4, R09F10.3, rbbp-5, pbrm-1, nfi-1, mcm-10, C50F2.2, pold-2, mei-1, icp-1, noca-1, picc-1, leo-1, citk-1, lag-1, bmk-1,
prp-8, sftb-1, ulp-2, F54D5.5, usp-46, B0205.9, npp-8, npp-10, swsn-7, hel-1, let-49, F28H6.4, mdt-20, gfl-1, grp-1, hcf-1, B0205.1, isw-1, Y45G5AM.7, pen-2, lex-1, fzy-1, top-2, nyn-2, dsh-2
